Therapeutic Target Database, discontinued target

Drugs by highest clinical status
Terminated: BILD-1351 (inhibitor); BILD-1263 (inhibitor); BILD-733 (inhibitor); BILD-1357 (inhibitor)

Function: Ribonucleoside-diphosphate reductase holoenzyme provides the precursors necessary for viral DNA synthesis. Allows virus growth in non-dividing cells, as well as reactivation from latency in infected hosts. Catalyzes the biosynthesis of deoxyribonucleotides from the corresponding ribonucleotides. The N-terminal region confers antiapoptotic activity in differentiated cells such as neurons and is importantfor viral reactivation to increase neural survivability.
Class: CH/CH(2) oxidoreductase
Synonyms: HSV Ribonucleotide reductase; HSV Ribonucleoside diphosphate reductase; HSV RIR1
Gene: HSV RIR1
Target: Herpes simplex virus Ribonucleoside-diphosphate reductase (HSV RIR1)
